# SM(d18:0/16:0)

Organism: Homo sapiens
Source: Harmonizome dataset HMDB Metabolites of Enzymes
Set type: metabolite
Association: protein-metabolite associations by manual literature curation
Measurement: association by literature curation

Genes (50):
B3GAT1, PSAP, PIGL, PIGT, SMPD1, PIGK, CPTP, ENPP7, PIGU, PIGG, PIGH, GLTP, GPAA1, PLCD3, PIGX, NPC2, SGMS2, PIGF, CD1C, GBA2, SAMD8, PIGM, CD1D, SMPD2, CD1A,
PLEKHA8P1, PIGP, CD1E, SMPD3, PIGB, PIGW, SMPD4, GLTPD2, PIGZ, LBP, PIGS, PIGA, PIGQ, GM2A, PIGV, GBGT1, PIGN, B3GALT5, PIGY, PLEKHA8, PIGO, CD1B, PIGC, B3GNT5, SGMS1

Link: http://www.hmdb.ca/metabolites/HMDB10168
